Set: rRNA binding (GO:0019843)
Species: Saccharomyces cerevisiae
Database: YeastEnrichr library GO Molecular Function 2018
Set type: genes annotated to a Gene Ontology molecular function

Genes (47):
NOP6, NOP15, UTP23, MRPL19, MRPL38, UTP25, BRX1, RPF1, IMP4, MRD1, ERB1, SSF2, RMP1, RPS9A, IMP3, POP6, MRT4, RPS13, RPP0, RPS14B, EMG1, MRP17, NOP53, NAB2, RPL23A,
RPL5, RPS14A, SNM1, SPT5, NOB1, RPS2, CCM1, NAM9, RSM7, POP4, RPF2, RPS5, RRP5, RPL12A, MRPS18, RLP7, RPL12B, SSF1, NOP13, MRPL16, RPL23B, RPS9B
